Organism: Homo sapiens
Source: Human Phenotype Ontology gene annotations

Genes with this phenotype in their diseases (1):
- GATA6 (GATA binding protein 6): Pancreatic hypoplasia-diabetes-congenital heart disease syndrome (ORPHA:2255, very rare)

Phenotype: Congenital defect of the pericardium
A developmental defect of the pericardium with congenital onset.
Identifier: HP:0011628
Parent terms: is a Abnormal pericardium morphology
Child terms with annotated genes: Total absence of the pericardium (1)
